# negative regulation of Rho protein signal transduction (GO:0035024)

Organism: Mus musculus
Source: miEAA, GO Annotations indirect mature

microRNAs (82):
mmu-let-7b-5p mmu-miR-105 mmu-miR-10a-5p mmu-miR-10b-5p mmu-miR-1187 mmu-miR-1192 mmu-miR-1194 mmu-miR-1198-5p mmu-miR-1199-5p mmu-miR-124-3p mmu-miR-127-3p mmu-miR-129-1-3p mmu-miR-129-2-3p mmu-miR-129-5p mmu-miR-148a-3p mmu-miR-150-5p mmu-miR-15a-5p mmu-miR-17-5p mmu-miR-181a-5p mmu-miR-185-5p mmu-miR-1894-3p mmu-miR-1897-5p mmu-miR-190a-5p mmu-miR-19b-3p mmu-miR-205-5p
mmu-miR-223-3p mmu-miR-26a-5p mmu-miR-290a-5p mmu-miR-291a-3p mmu-miR-292a-5p mmu-miR-294-3p mmu-miR-295-3p mmu-miR-298-5p mmu-miR-301b-3p mmu-miR-302a-3p mmu-miR-302b-3p mmu-miR-302d-3p mmu-miR-3064-5p mmu-miR-3078-5p mmu-miR-3079-5p mmu-miR-3084-3p mmu-miR-3085-3p mmu-miR-3110-5p mmu-miR-324-3p mmu-miR-329-3p mmu-miR-339-5p mmu-miR-340-5p mmu-miR-3473a mmu-miR-34a-5p mmu-miR-34b-5p
mmu-miR-34c-5p mmu-miR-362-3p mmu-miR-362-5p mmu-miR-380-3p mmu-miR-466a-5p mmu-miR-466d-5p mmu-miR-466e-5p mmu-miR-466i-3p mmu-miR-466i-5p mmu-miR-466k mmu-miR-466l-5p mmu-miR-466p-5p mmu-miR-486a-5p mmu-miR-486b-5p mmu-miR-494-3p mmu-miR-495-3p mmu-miR-511-3p mmu-miR-511-5p mmu-miR-5125 mmu-miR-5127 mmu-miR-532-5p mmu-miR-539-5p mmu-miR-541-5p mmu-miR-582-5p mmu-miR-669b-5p
mmu-miR-706 mmu-miR-709 mmu-miR-712-5p mmu-miR-741-3p mmu-miR-7b-5p mmu-miR-882 mmu-miR-9-5p
